Organism: Homo sapiens
Source: Probes & Drugs

Targets (10):
- LMNA (lamin A/C): biochemical pActivity 4.65
- MAPK1 (mitogen-activated protein kinase 1): biochemical pActivity 6.12
- MAPT (microtubule associated protein tau): biochemical pActivity 4.35
- PDE3A (phosphodiesterase 3A): biochemical pActivity 5.04
- PDE3B (phosphodiesterase 3B): biochemical pActivity 5.04
- PDE4A (phosphodiesterase 4A): inhibitor; biochemical pActivity 6.5; cellular pActivity 5.48
- PDE4B (phosphodiesterase 4B): biochemical pActivity 5.04
- PDE4C (phosphodiesterase 4C): biochemical pActivity 5.04
- PDE4D (phosphodiesterase 4D): inhibitor; biochemical pActivity 6.2
- TNF (tumor necrosis factor): biochemical pActivity 4.3

Compound: Ro 20-1724
